Relations of Homo sapiens MBD4 in curated interaction databases, through Pathway Commons

MBD4 interacts with A2ML1 (BioGRID) [PMID 33961781]; ACP3 (BioGRID) [PMID 33961781]; APC (IntAct/BioGRID) [PMID 26496610]; APP (IntAct) [PMID 31413325, 35914814]; AZGP1 (BioGRID) [PMID 33961781]; BRD4 (BioGRID) [PMID 32416067]; C3 (BioGRID) [PMID 33961781]; CDCA2 (IntAct/BioGRID) [PMID 21900206]; CRABP2 (BioGRID) [PMID 33961781]; CSNK2B (BIND/IntAct/BioGRID/HPRD) [PMID 14667819]; CTSV (BioGRID) [PMID 33961781]; DDX39A (BioGRID) [PMID 32393512]; DHX9 (BioGRID) [PMID 31476572]; DNMT3B (BioGRID) [PMID 18452947]; E2F1 (BIND) [PMID 12808131]; ESR1 (IntAct/BioGRID) [PMID 31527615]; ESR2 (BioGRID) [PMID 29509190]; FADD (IntAct/BioGRID/HPRD) [PMID 12702765]; FAS (IntAct/BioGRID) [PMID 21988832]; GATA3 (IntAct/BioGRID) [PMID 34591612]; GDPD3 (BioGRID) [PMID 33961781]; GRN (IntAct) [PMID 32814053]; H1-6 (BioGRID) [PMID 31476572]; H2BC10 (BioGRID) [PMID 34079125]; H2BC4 (BioGRID) [PMID 34079125].
MBD4 interacts with H2BC6 (BioGRID) [PMID 34079125]; H2BC7 (BioGRID) [PMID 34079125]; H2BC8 (BioGRID) [PMID 34079125]; H3-3A (BioGRID) [PMID 36089195]; H3-3B (BioGRID) [PMID 36089195]; H3C1 (BioGRID) [PMID 36089195]; H3C10 (BioGRID) [PMID 36089195]; H3C11 (BioGRID) [PMID 36089195]; H3C12 (BioGRID) [PMID 36089195]; H3C2 (BioGRID) [PMID 36089195]; H3C3 (BioGRID) [PMID 36089195]; H3C4 (BioGRID) [PMID 36089195]; H3C6 (BioGRID) [PMID 36089195]; H3C7 (BioGRID) [PMID 36089195]; H3C8 (BioGRID) [PMID 36089195]; H4C1 (BioGRID) [PMID 30804502]; H4C11 (BioGRID) [PMID 30804502]; H4C12 (BioGRID) [PMID 30804502]; H4C13 (BioGRID) [PMID 30804502]; H4C14 (BioGRID) [PMID 30804502]; H4C15 (BioGRID) [PMID 30804502]; H4C16 (BioGRID) [PMID 30804502]; H4C2 (BioGRID) [PMID 30804502]; H4C3 (BioGRID) [PMID 30804502]; H4C4 (BioGRID) [PMID 30804502].
MBD4 interacts with H4C5 (BioGRID) [PMID 30804502]; H4C6 (BioGRID) [PMID 30804502]; H4C8 (BioGRID) [PMID 30804502]; H4C9 (BioGRID) [PMID 30804502]; HDAC1 (BioGRID) [PMID 15899845]; HNF4A (BIND) [PMID 14988562]; HNRNPA1 (BioGRID) [PMID 31476572]; HNRNPA2B1 (BioGRID) [PMID 31476572]; HNRNPCL2 (BioGRID) [PMID 33961781]; HNRNPU (BioGRID) [PMID 31476572]; HTT (IntAct/BioGRID) [PMID 23275563, 32814053]; IVL (BioGRID) [PMID 33961781]; KDM1A (IntAct/BioGRID) [PMID 23455924]; KIF20A (IntAct/BioGRID) [PMID 26496610]; LCN2 (BioGRID) [PMID 33961781]; MAX (BIND) [PMID 12808131]; MLH1 (BIND/IntAct/BioGRID/HPRD) [PMID 10097147, 25358258, 31476572, 32296183]; MOV10 (BioGRID) [PMID 22658674]; MYC (BIND/BioGRID) [PMID 12808131, 30415952]; NAT2 (IntAct/BioGRID) [PMID 32296183]; NCL (BioGRID) [PMID 31476572]; NONO (BioGRID) [PMID 31476572]; NXF1 (BioGRID) [PMID 22658674]; PM20D1 (BioGRID) [PMID 33961781]; PPP2R5C (BioGRID) [PMID 33961781].
MBD4 interacts with PRKCB (BioGRID) [PMID 33961781]; PRNP (BioGRID) [PMID 36543142]; PSMD1 (IntAct/BioGRID) [PMID 30021884]; RNASE7 (BioGRID) [PMID 33961781]; RPL15 (BioGRID) [PMID 31476572]; RPL23 (BioGRID) [PMID 31476572]; RPL26 (BioGRID) [PMID 31476572]; RPL28 (BioGRID) [PMID 31476572]; RPL30 (BioGRID) [PMID 31476572]; RPL4 (BioGRID) [PMID 31476572]; RPS18 (BioGRID) [PMID 31476572]; RPS3A (BioGRID) [PMID 31476572]; RPS6 (BioGRID) [PMID 31476572]; RPS8 (BioGRID) [PMID 31476572]; RSPH1 (IntAct) [PMID 35914814]; RWDD3 (BioGRID) [PMID 31476572]; S100A7 (BioGRID) [PMID 33961781]; S100A7A (BioGRID) [PMID 33961781]; S100P (BioGRID) [PMID 33961781]; SERPINB1 (BioGRID) [PMID 33961781]; SERPINB4 (BioGRID) [PMID 33961781]; SHMT2 (BioGRID) [PMID 22658674]; SIN3A (BioGRID) [PMID 15899845]; SUV39H1 (IntAct/BioGRID) [PMID 23455924]; TAF1 (BIND) [PMID 12808131].
MBD4 interacts with TFG (IntAct/BioGRID) [PMID 24981860]; TGM1 (BioGRID) [PMID 33961781]; TRIM27 (IntAct/BioGRID) [PMID 17049487, 21516116]; TRIM55 (IntAct/BioGRID) [PMID 31391242]; TRIM63 (IntAct/BioGRID) [PMID 31391242]; UBE2I (BioGRID) [PMID 31476572]; UHRF1 (BioGRID) [PMID 25358258]; USP7 (BioGRID) [PMID 25358258]; WFS1 (IntAct) [PMID 32814053]; XRCC2 (BioGRID) [PMID 31476572]; YBX1 (BioGRID) [PMID 31476572]; ZRANB1 (BioGRID) [PMID 35944360].